microRNA set: OTP
Species: Homo sapiens
Database: miEAA, miRTarBase mature

microRNAs (1):
hsa-miR-30c-5p
